tissue homeostasis
Danio rerio, Gene Ontology annotations

A homeostatic process involved in the maintenance of an internal steady state within a defined tissue of an organism, including control of cellular proliferation and death and control of metabolic function.

Identifier: GO:0001894
Parent terms: is a anatomical structure homeostasis; part of multicellular organismal-level homeostasis
Child terms with annotated genes: retina homeostasis (44); epithelial structure maintenance (13); maintenance of blood-brain barrier (5); maintenance of lens transparency (3); homeostasis of number of cells within a tissue (4); inhibition of non-skeletal tissue mineralization (1)
Aspect: biological process
Evidence codes: IMP mutant phenotype

Genes annotated directly (4):
- celsr1a (cadherin EGF LAG seven-pass G-type receptor 1a): acts upstream of or within, IMP PMID:31985398
- ctnna1 (catenin alpha 1): acts upstream of or within, IMP PMID:27612508
- ezh2 (enhancer of zeste 2 polycomb repressive complex 2 subunit): acts upstream of or within, IMP PMID:27145952
- foxf2b (forkhead box F2b): acts upstream of or within, IMP PMID:35994645

Further genes annotated to more specific terms (69):
- abcc6a (ATP binding cassette subfamily C member 6a)
- arhgef7b (Rho guanine nucleotide exchange factor 7b)
- bbs12 (Bardet-Biedl syndrome 12)
- bbs2 (Bardet-Biedl syndrome 2)
- cep290 (centrosomal protein 290)
- cfap20 (cilia and flagella associated protein 20)
- chd8 (chromodomain helicase DNA binding protein 8)
- cntnap5a (contactin associated protein family member 5a)
- col4a1 (collagen, type IV, alpha 1)
- cracd (capping protein inhibiting regulator of actin dynamics)
- cryabb (crystallin, alpha B, b)
- dctn2 (dynactin subunit 2)
- dlg1a (discs large MAGUK scaffold protein 1a)
- dot1l (DOT1 like histone lysine methyltransferase)
- dram2a (DNA damage regulated autophagy modulator 2a)
- dram2b (DNA damage regulated autophagy modulator 2b)
- emc3 (ER membrane protein complex subunit 3)
- eys (EGF-like photoreceptor maintenance factor)
- flrt2 (fibronectin leucine rich transmembrane protein 2)
- fras1 (Fraser extracellular matrix complex subunit 1)
- fzd4 (frizzled class receptor 4)
- galnt3 (UDP-N-acetyl-alpha-D-galactosamine:polypeptide N-acetylgalactosaminyltransferase 3 (GalNAc-T3))
- gdf6a (growth differentiation factor 6a)
- grhl3 (grainyhead like transcription factor 3)
- hsf4 (heat shock transcription factor 4)
- ift122 (intraflagellar transport 122 homolog (Chlamydomonas))
- ift172 (intraflagellar transport 172)
- ift38 (intraflagellar transport 38)
- ift57 (intraflagellar transport 57 homolog (Chlamydomonas))
- ift74 (intraflagellar transport 74)
- ift88 (intraflagellar transport 88 homolog)
- kif3a (kinesin family member 3A)
- lca5 (lebercilin LCA5)
- lef1 (lymphoid enhancer binding factor 1)
- mcoln1a (mucolipin TRP cation channel 1a)
- mcoln1b (mucolipin TRP cation channel 1b)
- mfsd2aa (MFSD2 lysolipid transporter A, lysophospholipid a)
- mllt10 (MLLT10 histone lysine methyltransferase DOT1L cofactor)
- napbb (N-ethylmaleimide-sensitive factor attachment protein, beta b)
- nr2e3 (nuclear receptor subfamily 2, group E, member 3)
- nrf1 (nuclear respiratory factor 1)
- nxnl1 (nucleoredoxin like 1)
- pafah1b1b (platelet-activating factor acetylhydrolase 1b, regulatory subunit 1b)
- park7 (parkinson protein 7)
- piezo1 (piezo type mechanosensitive ion channel component 1 (Er blood group))
- pikfyve (phosphoinositide kinase, FYVE finger containing)
- poc1b (POC1 centriolar protein B)
- pomt2 (protein-O-mannosyltransferase 2)
- prrc1 (proline-rich coiled-coil 1)
- rp1l1a (rp1 like 1a)
- rp1l1b (rp1 like 1b)
- rp2 (RP2 activator of ARL3 GTPase)
- rpgra (retinitis pigmentosa GTPase regulator a)
- rpgrip1 (RPGR interacting protein 1)
- sec24c (SEC24 homolog C, COPII coat complex component)
- septin2 (septin 2)
- shha (sonic hedgehog signaling molecule a)
- spata7 (spermatogenesis associated 7)
- stra6l (STRA6-like)
- sulf2a (sulfatase 2a)
- syne2a (spectrin repeat containing, nuclear envelope 2a)
- tjp2a (tight junction protein 2a (zona occludens 2))
- tjp3 (tight junction protein 3)
- tmem216 (transmembrane protein 216)
- tp53 (tumor protein p53)
- uhrf1 (ubiquitin-like with PHD and ring finger domains 1)
- ush2a (Usher syndrome 2A (autosomal recessive, mild))
- usp45 (ubiquitin specific peptidase 45)
- vwa2 (von Willebrand factor A domain containing 2)
